Organism: Mus musculus
Source: miEAA, miRTarBase mature

microRNAs (4):
mmu-miR-1192 mmu-miR-495-3p mmu-miR-425-5p mmu-miR-9-5p

microRNA set: Megf10
